# fs(1)h (P13709) (part 3 of 3)

Organism: Drosophila melanogaster
Source: GTRD 18.06
Method: at least one ChIP-seq meta-cluster of the factor in the promoter, -1000 to +100 bp from the transcription start site

Bound genes, continued:
Pop4, lncRNA:CR44471, lncRNA:CR44441, Tmem18, CG11920, asRNA:CR46044, ohgt, lncRNA:CR44717, Ccdc114, SmB, Pi3K92E, CG4880, ArgRS, Rfx, FBgn0033356, CG12128, CG2790, PXo, Syx6, cn, Psc, Mis12, Tlk, CG34136, CG31729,
und, CG16717, FBgn0038639, Hr3, sncRNA:204, Su(H), Tmem214, gb, CG31798, Sas-4, CG13373, RASSF8, Pus1, Fpgs1, sens-2, Cdk1, CdGAPr, Mkk4, CG3662, Usp39, CG15097, ScpX, tRNA:Leu-AAG-1-2, cv-d, Pof,
SLO2, tRNA:Gly-GCC-2-1, CG44088, mRpS2, Mrp4, nac, RhoGAP68F, stv, CG43072, Adf1, CG42240, MED4, lncRNA:CR44268, spict, Sobp, EndoA, eag, CG8089, CG10973, JIL-1, lncRNA:CR32582, Nup37, CG1738, asRNA:CR44179, CG12290,
pyr, Btnd, lds, CG33144, IntS8, Deaf1, CG7536, mbl, asRNA:CR45865, shg, bsf, CG6424, CG7849, CG31021, Pdha, brun, ppk5, Eglp4, ast, hay, ApepP, lncRNA:CR45169, CG4553, CalpB, mrt,
CG4972, snoRNA:U3:54Aa, CG9933, CG2059, Ppat-Dpck, CG11695, CG42375, HDAC1, CG12106, GstZ1, mTTF, CG7920, CG14805, east, CG8950, CG5068, Pli, CG1907, Mon1, Baldspot, mir-2493, piwi, Abd-B, ATP8B, CG15237,
lncRNA:CR44034, CG6429, Cad87A, aus, snoRNA:Me28S-A774a, Hexo1, pelo, Sptr, CG7737, TfIIB, lectin-22C, CR18217, LManI, dwg, mt:tRNA:Leu-TAA, Snx1, Rpt6, CG7484, l(2)k09913, FAM21, IM18, l(3)mbt, HIPP1, aurB, CG3168,
CG6454, Uba5, lncRNA:CR45471, CG32473, eEF5, hzg, Papss, mt:tRNA:Ser-GCT, hd, tRNA:Phe-GAA-1-5, mir-4977, CG17224, Obp56b, CG2082, cta, lncRNA:CR44938, FBgn0028993, tex, CG11700, CG4975, Ice1, CG3045, schlank, asRNA:CR45620, mthl10,
Actbeta, CG15096, CG10465, Son, RpS15Aa, CG40191, Sec61beta, CG31219, Chchd2, Sf3b6, bigmax, CG34159, CG14292, CG12477, snoRNA:Or-aca3, Rrp40, l(3)04053, CCHa1-R, CG43163, lncRNA:CR45660, Rel, tRNA:Glu-CTC-3-3, mbm, CG32452, CG14965,
CG12213, CG30076, CG10866, robo2, Pgd, asRNA:CR43467, Chro, Dph5, snoRNA:2R:9445410, bib, Cep97, Sgs3, Arp53D, CG7611, CG3803, S6KL, lncRNA:CR44784, CG14322, asRNA:CR43889, RpS29, CG42542, CG6962, clu, mRpS23, snRNP-U1-C,
CG33647, Ip259, l(2)37Bb, CG9008, Scsalpha2, Cul4, CG4658, CG12849, AhcyL1, ago, tRNA:Asp-GTC-1-9, bin3, pen-2, ham, CG8249, CG32638, tRNA:Thr-CGT-1-2, CG7460, ebd2, CG7156, mRpL53, MTPAP, Dp, CrebA, nonA,
mt:tRNA:Gly-TCC, Mat89Ba, CG9286, nocte, Ldaf1, FBgn0263039, CG4036, mt:CoI, asRNA:CR45008, Targ2, snoRNA:Psi28S-3436a, CG31793, CG5828, CG6885, Npl4, Rab3GAP1, csul, CG7523, Lint-1, her, MsrA, CG5504, slo, Incenp, Cdk4,
wrm1, CG7120, lncRNA:CR43911, Ilp8, Rcd4, CG12325, uri, RpL23A, Cyp4e2, Alas, tRNA:Arg-CCT-1-3, FBgn0260388, GstE14, CG8613, Trmt61, CG16952, CG8531, CG10948, MFS10, Ace, asRNA:CR17025, CG31886, CG45101, Dpit47, Prp38,
TrpRS, CG6724, CG5323, CG42239, TFAM, CG31195, Top2, lncRNA:CR45820, SkpA, hpRNA:CR18854, UBL3, CG14314, CG1902, Vta1, Art4, hrm, Prosalpha6, CR44383, Lnk, CG1951, beat-Vc, oys, CG5355, dock, SmD2,
rngo, snoRNA:Psi28S-3305a, ric8a, Ubi-p63E, CG17141, CG4199, BORCS6, Nepl16, CG14877, RfC3, AlkB, sdk, stas, CG15386, by, gsb, asRNA:CR44724, spz, lncRNA:CR31044, CG13919, lncRNA:CR45997, l(2)k09022, Ac13E, CG8475, Asx,
CG5180, pgc, MED30, Gsc, tRNA:Gly-GCC-1-7, CG4554, Septin5, CG12768, CG14232, CG3698, tRNA:Ser-CGA-1-3, clt, CG10516, Hakai, GILT1, CSN6, alphaCOP, Caf1-180, Not11, CG10286, CG7182, p23, CG4593, asRNA:CR45028, Fancm,
CG32107, Ant2, scaf, wuho, CG7168, Pxt, CG10332, crol, rg, Miga, CG13560, GstE3, Cad86C, CG7382, CG12945, snoRNA:Me28S-C3420a, Axud1, Spn55B, CG42486, CG11723, Ptp61F, CG5013, Usp8, GEFmeso, CG45086,
Pex1, p24-1, CG16734, CenG1A, La, tRNA:Pro-AGG-1-6, RpS10a, Gip, Meltrin, twf, Gp150, Elys, CG15717, CG8155, Atac1, GAPcenA, lncRNA:CR42719, gish, CG32428, hop, LanB1, CG17658, polo, Gbs-70E, CG2685,
pit, Fbl6, tapas, CG17726, CG15098, Ns4, loco, hep, Arfrp1, l(3)72Dn, POSH, CG16985, FBgn0265182, Coq2, CG11141, Mmp2, puc, CG30389, Polr2F, pre-mod(mdg4)-X, Cipc, Hcs, Cyp4d20, Pgant3, Drak,
Zn72D, eEF2, CG42740, GLS, lobo, CG4511, Ptpmeg2, Sox15, RNF220, uncNacbeta, Cam, CG7656, Lectin-galC1, Mondo, CG10324, CG9590, ths, barr, AspRS-m, CG11398, simj, ND-B14.5A, RpL11, Mec2, CG5521,
FucTB, CG33331, CR42875, tRNA:Ile-TAT-1-2, CG7650, CG9555, MESR3, stck, Bre1, GNBP1, CG4364, CG6933, Sys1, Vm32E, CG6686, CG13625, Nak, CkIIalpha, CG17568, CG15019, Nepl19, CG5196, PrBP, beta'COP, CG13807,
Set8, eIF5B, lncRNA:CR46249, DPCoAC, Nup153, lncRNA:CR45805, Pka-C1, EndoB, hec, Dyrk2, CG44774, Pi3K59F, Dhc36C, Zir, sgl, lncRNA:CR45324, lncRNA:CR45118, emc, jim, Mal-B2, CG42694, pan, CR41440, CG15824, RpS3,
asRNA:CR45126, Taf3, tRNA:Glu-TTC-1-3, Myo28B1, Cadps, dpr20, CG14441, CG42553, CycT, CG16711, wgn, IntS3, CG17187, luna, CG7130, CG5359, CG32263, tRNA:Pro-AGG-1-7, CG31370, lncRNA:CR43493, TM9SF2, Dmtn, tRNA:Gln-CTG-3-1, CG15535, CG45060,
lncRNA:CR46064, c12.1, Elba2, CG31141, CG4596, SerRS, Br140, tRNA:Met-CAT-2-1, pre-mod(mdg4)-P, CG30273, Nprl2, snoRNA:Me18S-G1952, CG34437, Vha68-2, Atg16, Fbxo42, CG11456, CG9922, Ino80, CG9799, bi, numb, dod, Kdm3, Ide,
CG17230, mrj, Fkbp59, tRNA:Gln-CTG-4-1, snoRNA:Or-CD11c, CG6470, EMC3, Tnks, asRNA:CR46005, CG31365, CtIP, FBgn0266421, Cdc27, UQCR-6.4, Tap42, CG30001, asRNA:CR43864, CG31808, CG43795, Idgf6, ana3, CG8300, CG5973, CG14968, asRNA:CR43933,
CG2909, Daxx, Srg3, aub, Polr3B, CG2930, TBC1D5, lola, Cmpk, Ir60b, l(1)G0320, RpS5a, bon, apolpp, CoRest, Mkrn1, mt:tRNA:Val-TAC, Rh4, snRNA:U5:35D, tRNA:Arg-ACG-1-5, CG5567, CG9951, Rabex-5, Galphao, CG7781,
CG14879, CG14207, Pde8, ida, udd, lncRNA:CR43765, Alg2, RpL7, Desat1, CG16700, Enoph, Myd88, Usp5, Strump, CG13603, CG8765, CG12402, Smn, CG31636, fu, shi, CG31301, Tsp96F, RhoGAP19D, DIP1,
CG30269, Cerk, snoRNA:Me18S-U1356a, CG2200, Cbp20, RabGGTb, CG10731, Nup75, Wdr62, mRpS9, Syx5, SMC1, CG10147, dgt1, ICA69, caz, ap, gdl-ORF39, Xbp1, phtf, Acyp2, l(3)73Ah, crq, Teh1, ihog,
alien, U2af38, CG1513, CG6583, trol, nmd, ben, CG6961, CG5608, CG4313, snama, B4, CG2794, CG11007, mir-966, CG12783, CG34278, LanA, CG32440, crim, CG31928, PolE1, Cortactin, snRNA:LU, Cpr60D,
tRNA:Glu-CTC-3-2, alt, His-Psi:CR33805, CG15533, bves, ctp, CG4294, mir-9374, CG8617, Hs6st, CG12391, myd, CG17612, MED18, FBgn0028336, Cul6, Dcr-2, Liprin-gamma, Tfb1, Pfdn6, CG31337, feo, T48, CG3036, Zip88E,
CG11400, Mapmodulin, Polr1B, tRNA:Phe-GAA-1-6, rumi, mbc, CG43325, CG11555, Shc, tsh, Mtch, CG13623, Use1, ari-2, usp, Src64B, Lpin, Gyf, HmgD, CG5339, Grx1, Ubqn, tRNA:Leu-CAG-1-5, CG6638, CG2818,
MCU, Polr3C, CG17260, Hacl, CG2691, emb, lncRNA:CR42868, Tailor, CG8195, mod(mdg4), CG6923, Pgant9, lncRNA:CR43650, IRSp53, PGRP-LF, CG7483, Ufd4, FBgn0036998, bisc, fs(1)K10, CD98hc, mir-995, Ack, solo, SoxN,
Hyls1, Cisd2, tRNA:Thr-TGT-2-1, CG7488, CG13609, pic, tRNA:Lys-TTT-2-1, CG14435, CG32700, Iru, CG3862, CG14043, CG10194, Tig, lncRNA:CR45610, CG33090, par-6, sba, CG10444, snoRNA:Me28S-U2134a, tRNA:Glu-CTC-3-1, sea, CG13088, Spc105R, unc-13,
CG32365, mEFTu1, Sarm, CG33229, wdb, Stat92E, Polr2D, jar, polybromo, CG42488, Pat1, Ras85D, CG13501, Orc4, snoRNA:185, trx, Cyp6a8, lncRNA:CR45833, CG7394, SmE, bun, CG8379, Ser, CG8892, Galphas,
tRNA:Asp-GTC-3-1, tRNA:Pro-CGG-2-3, CG17574, MetRS-m, CG9300, GILT3, L2HGDH, CG42382, Hmu, Debcl, CG8642, lncRNA:CR44508, Tmhs, CG1789, Buffy, CG18081, robl, Shmt, Rab32, mfr, Paip1, CG9609, AP-1mu, CG1532, CG12499,
Abcd3, yrt, lncRNA:CR44172, Nepl9, Wdr81, CG3337, CG14711, Cftr, Eaf, CG32243, CG2211, NAT1, CG13876, sowah, Pldn, mRpS7, Kua, Grx5, dUTPase, FBgn0035707, alpha-Spec, STUB1, His3.3B, PolZ2, CG15784,
Usp15-31, olf413, CG14545, g, Calr, raptor, CG31278, CG13760, Spt7, CG3163, CG8646, EMC7, Tapdelta, RpL13, PlexA, Arl4, eIF2Bdelta, CG9346, Paip2, CG34054, snoRNA:Me28S-A1322, mav, cbt, BoYb, AstA-R1,
mIF3, CG14561, RpL37-1, ave, CG3589, Patsas, Hip14, CG8010, AspRS, tRNA:Trp-CCA-2-2, tRNA:Gly-TCC-1-2, Dora, aPKC, CG14810, Cul5, lncRNA:yar, Rab5, Tmem63, Rbp6, mir-9380, RpL23, ND-AGGG, Hsp83, amx, Rae1,
mRpL48, yellow-f, mon2, CG15891, Sfxn1-3, CG15025, Rgl, lncRNA:CR44302, CG3638, CG42260, CG42674, CG17841, Mes2, MFS14, CG4853, Adh, CG11563, mir-4918, lncRNA:CR45438, ATPsynCF6, uzip, tRNA:Lys-CTT-1-2, Dscam1, Or71a, Dic1,
snoRNA:Me28S-U2134b, CG31126, CG8675, CG6664, NK7.1, CG33672, zpg, CG33506, SWIP, PCID2, Nf-YB, RpS14a, tRNA:Leu-TAA-4-1, asRNA:CR44429, IntS9, Rpt5, CG31637, eIF3c, Dis3, Rs1, Mocs1, Polr1D, tRNA:Leu-CAA-2-1, Manf, Ubc4,
pths, CG5854, snoRNA:Psi28S-3327a, CG13344, FBgn0264816, Asph, Tbcc, CG30161, CG9004, Flad1, Nepl20, Hip1, CG1622, CG8031, modSP, CG8187, alpha-Est1, mt:ATPase8, CG7903, SelG, Uhg8, atms, Dpy-30L1, CG12744, ver,
DAAM, Pfk, CG2116, nmdyn-D6, alpha-Man-Ib, CG7988, ghi, CG3788, snoRNA:Me28S-C2645c, Klp64D, S2P, Vps4, RpL24-like, Coprox, CG4186, KP78a, Syx8, CG3894, RpL8, RpS25, DENR, Cse1, WDR79, tRNA:Val-CAC-2-6, CG6277,
Arms, tRNA:Pro-AGG-1-2, Pngl, CG13630, EMC2B, RAF2, Pkn, Tmx3, CG9485, asRNA:CR44807, Ubr3, lncRNA:roX2, asRNA:CR43463, RpS28b, PPP1R15, lncRNA:CR44517, scat, snRNA:U6atac, CG6959, Slu7, Wnk, Sqor, CG8160, CG10435, CG4230,
CG14657, RabX1, TfIIFalpha, CG14629, CG6878, ZnT63C, Irbp18, nmo, Dph1, Cyp1, dia, CtsB, dos, Acsx4, CG31957, CG8321, ArfGAP3, Kap-alpha3, lncRNA:CR45659, cact, ZnT41F, Nct, CG34117, Sec24CD, COX5A,
Tao, Traf6, CG4565, CG32772, CG5880, Hel25E, Set, PpV, snoRNA:Psi28S-2648, rux, Wdr24, tRNA:Phe-GAA-1-4, Ufm1, CG15083, Tsp42Eg, hng2, lama, cdi, EDTP, CG2991, fabp, CG43229, lncRNA:CR44284, r2d2, CG8301,
Rab11, Dark, Mat1, Fbxl4, tRNA:Leu-CAA-2-3, Kat60, Mur2B, Rnp4F, mgl, bcd, Atg4a, Rubicon, CG7194, mRpL9, lncRNA:CR46243, CG1146, Prx5, mir-927, CG31922, Psf1, asRNA:CR45912, CG10600, GstE12, GATAd, mus101,
CG12713, ND-B12, CG8993, CG8314, Pak, Ppa, tRNA:Trp-CCA-2-3, eIF4A, CG12091, CG12236, CG8067, cer, Indy, Secp43, tRNA:Ala-AGC-2-2, CG5043, TH1, cv-2, CG12920, uno, ND-49, CG15715, promL, mir-4980, eIF3d1,
ari-1, CG3609, CG7668, Mnn1, CG3857, CG11044, CG10214, lncRNA:CR45973, Sap-r, CG11403, tRNA:Tyr-GTA-1-6, CG2698, asRNA:CR45134, EMC4, Sec24AB, snoRNA:Psi18S-525a, kst, achi, lncRNA:CR44507, Klc, Rpp14a, asRNA:CR44843, CG15892, pre-mod(mdg4)-AD, BicD,
ABCB7, tRNA:Lys-CTT-1-5, Txl, Zmynd8, CG8097, Rbbp5, Srrm1, CG4854, CG42394, SH3PX1, CG34459, Agpat4, CG11257, nub, asRNA:bsAS, Reg-2, snoRNA:Me28S-A982b, sncRNA:128, mei-S332, lncRNA:CR44499, CG14074, Smug, CG5653, CG3764, Non2,
Patronin, mRpL47, MAPk-Ak2, cyst, CG8460, Nubp1, Syn2, Capr, chk, CG6421, CG2926, Myo31DF, velo, PEK, CG7328, Sbp2, eEF1alpha2, CG33169, CG12056, Wdfy2, wech, mid, Lerp, CNPYb, Ugt37D1,
FBgn0265434, WASp, GstE9, Hexim, Mpcp2, CG8925, Alg13, CG11674, Mrgn1, Cog2, ck, wb, PolE2, omd, CG6843, U2A, CG15528, gpp, CG18508, CG8135, Trf2, E2f2, nebu, CG31717, CG4074,
Drp1, fz4, Mesh1, lncRNA:CR44713, tRNA:Thr-AGT-1-2, Vps37B, Ssadh, asRNA:CR45969, eIF2beta, CG31029, zf30C, CG4984, lncRNA:CR44977, CG7115, Pvf2, Myc, CG42363, CG43326, asRNA:CR46067, nonA-l, Kdm4B, CG6236, FBgn0082953, Cdc16, mIF2,
Drat, CG32436, Dus2, gfzf, Parg, lncRNA:CR44991, Spn28Db, CG31381, Cdc50, asRNA:CR46070, lncRNA:CR44092, tRNA:Trp-CCA-2-6, CG9062, Klp67A, CG9981, pnut, PTP-ER, tRNA:Leu-CAG-1-4, CG43886, coro, lncRNA:CR44536, Pal1, CG4459, CG14339, Ada2b,
CG13654, CG6985, ifc, tRNA:Ala-CGC-1-3, mip40, CG7741, CR10102, tRNA:Thr-AGT-1-6, HDAC6, CG1927, CG10864, Polr2E, asRNA:CR43936, tRNA:Thr-AGT-2-1, FBgn0058178, plu, PCNA2, Prip, RecQ4, CG4281, eIF3k, CG17168, Dbp80, Usp47, Ankle2,
raw, CG42566, Phm, Pgant1, l(2)03659, Dpck, disp, l(1)G0289, He, lncRNA:CR45117, CG11961, CG42637, CG3770, Hk, ash1, Suv3, CG3847, IFT52, Targ1, vg, ND-B18, tRNA:iMet-CAT-2-1, Cpsf160, CG7275, CG31342,
c(3)G, CG43102, Blos4, CG17127, Tango9, vap, Spn42De, Mitofilin, CG1227, CG14610, anchor, PolA1, Ythdc1, apt, Mulk, Exd2, CG10383, CG30109, crc, Su(dx), tRNA:Arg-TCG-3-1, Doc2, Lamtor5, CG3939, NUCB1,
asRNA:CR46029, snoRNA:Me28S-G980, RanGAP, Nxf3, CG8841, CG6712, lncRNA:CR44912, RpS6, CG13295, Mps1, phr, Pdrg1, Np, CG10418, CG2889, RpL24, bark, retm, CG18476, Act5C, bchs, IP3K1, lncRNA:Hsromega, Cdc5, CG15099,
CR9337, Naam, Sec13, twr, Hnf4, Taf13, FBgn0037010, CG45085, mRpS29, CG14757, CG8414, CG3107, bol, CG10195, CG11617, mtTFB2, PolrMT, Pex2, CG31522, SCCRO3, ACOX1, Trap1, Golgin97, hts, CG42445,
CG14275, cpa, CG43064, Cpr49Ab, Spt3, CG8051, Nop56, Prestin, CG30484, TfIIFbeta, Gabat, CG14818, Glt, sr, lncRNA:CR45517, brwl, CG1275, Oda, CG4210, lncRNA:CR44498, Lapsyn, LeuRS-m, bbg, CG7878, mt:ND1,
Nop10, CG34174, CG15739, Hsp26, BckdhB, lace, Moca-cyp, Eh, Art3, Axn, Rrp45, ZIPIC, CycH, Adck1, CG14817, CG44001, Sec22, tRNA:Met-CAT-1-2, Snm1, CG7841, tRNA:Ile-AAT-1-2, RpS23, Hph, yellow-f2, Rpt6R,
cher, Vps13B, KP78b, scaRNA:MeU5-G38, eIF1, Gr63a, CG6675, r-l, Aasdh, mt:tRNA:Arg-TCG, wol, abs, CG14085, egh, kraken, Rox8, ATPsynB, Mi-2, vers, PolZ1, CG1647, CG9360, Fer1HCH, klar, Pp1alpha-96A,
l(1)G0020, beat-Vb, l(2)05714, tRNA:Lys-CTT-1-6, CG32576, CG10565, cue, CG9896, Ing3, CG11608, CG43316, CG32161, Orc3, CG30440, CG8419, CG42699, Zip89B, Svil, Smg5, ksh, Vps35, CG9525, CG45218, Rad9, CG14450,
Uxs, Dr, Tbp, Tsp47F, Bhmt, mRpL4, Gdi, frtz, CG6984, CG34002, Mgat1, CG14312, CG34457, CG3165, CG33017, tRNA:Asn-GTT-1-4, CG4860, gukh, fbl, CG6769, koi, Mgstl, His-Psi:CR31614, CG4022, CG2225,
CROT, Ask1, ssh, Rpn8, trc, CG5381, Gp93, lncRNA:CR44986, a, CG5953, Nmd3, Ogdh, Egfrap, CG2217, sel, aay, Naa40, RhoGAP93B, Ccm3, toy, CG3817, CG6766, CG8157, CG6830, Csl4,
lncRNA:CR45638, Asap, chn, lncRNA:CR45444, Trs20, pb, CG34417, mtgo, C3G, Droj2, CG13284, SCCRO4, asRNA:CR46107, CG42516, Bub1, CG30349, EloC, tRNA:Lys-CTT-1-11, CG34288, Dbp73D, CG32681, Arc1, Ehbp1, CG8389, lncRNA:CR43654,
mRpL51, Nf-YA, AIMP1, Tbc1d8-9, Noc1, CG1271, Pka-R2, Sar1, Spn88Ea, CG1309, CG10859, CG4080, disco, CG42307, lncRNA:CR44138, scf, CG2614, CG43346, E(Pc), SmD3, lncRNA:CR32368, snoRNA:CG31191-a, IntS2, Jon65Ai, FBgn0267727,
lncRNA:CR44060, osp, CG32037, Chi, 4E-T, Spn42Da, Fdx1, CG1092, ox, SuUR, tRNA:Lys-CTT-1-1, Cdc42, Reps, RhoGAP100F, Fcp1, Sac1, RpL3, capt, Orc6, IFT57, Caf1-105, Grip71, Ubc6, mxt, FBgn0019643,
Rpn3, CG5885, CG30105, SCAP, CG33170, FBgn0266441, CG13001, CG9018, SamDC, dsd, CG33494, babo, mamo, CG42561, Pex14, Spx, tRNA:Ser-CGA-1-1, CG9967, Uqcc1, l(2)05287, lncRNA:CR44589, CG6333, CG7646, H, Rrp46,
brm, CG6928, Rift, Sem1, CG31431, Vap33, icln, btd, lncRNA:CR32027, CG44286, Jasper, NimC1, CG3226, Khc, aos, asRNA:CR44372, AMPdeam, sqd, tRNA:Glu-CTC-2-2, CG5515, Ntf-2, CG4622, AP-1gamma, MESR4, Nup54,
Ced-12, CG8202, Nup154, tRNA:Val-AAC-2-4, Snx21, CG14104, lncRNA:CR43644, CG32267, CG33791, Rbcn-3B, Gnf1, CG4282, CG2875, Arc2, Cdc2rk, mRpL17, beta-Man, CG44249, Uev1A, lncRNA:CR45939, ValRS, Sans, asRNA:CR44892, Ercc1, CG8173,
Men-b, CG9706, CysRS-m, mei-41, COX7AL2, CG34203, MFS15, Saf6, Samuel, app, lncRNA:CR45540, CG42331, prg, Vamp7, CG17249, Nmt, asRNA:CR46104, lncRNA:CR44444, CG4338, PolE4, CG1024, flfl, CG43190, Raf, CG9372,
CG30466, wnd, MBD-like, EMC8-9, ppk12, CG12395, m-cup, Sgf11, Alh, ATPsynC, if, lncRNA:CR45047, asRNA:CR45525, bur, CG42724, lncRNA:CR45321, gbb, scaRNA:MeU5-C46, asRNA:CR44390, Btk, me31B, snoRNA:Me18S-A1061, SMC5, snoRNA:Me28S-U1848, Bet1,
CG14683, CG2246, RN-tre, CG34179, yps, Rhau, alpha-Man-Ia, M7BP, Acph-1, CYLD, Rpe, CG15390, CG32344, asRNA:CR43469, pigeon, eIF4H1, mt:tRNA:Phe-GAA, RpL15, sncRNA:641, CG4822, cg, trbd, mRpS18C, spn-A, qkr58E-3,
CR18228, rictor, REG, Spt-I, RpS17, JMJD4, snoRNA:Psi18S-525b, HLH4C, Ent1, mir-4955, robls54B, CG30486, Mt2, kz, CG12795, fs(2)ltoPP43, CG8204, CG7997, CG34164, mRpS10, noc, CG34231, eIF4G2, mRpL35, CG13585,
tkv, RpS26, Picot, Nuak, Nurf-38, CG10055, Pdp1, FBgn0040237, wfs1, CG18749, Vps26, CG17712, CG14414, RpL21, ZnT49B, tRNA:Asp-GTC-1-3, CG1637, Rpn7, CG13907, CG1764, Gale, CG11986, CG15877, CG17078, FBgn0027885,
tRNA:Cys-GCA-2-1, lncRNA:CR45018, MrgBP, CG42819, Tmem131, CG6073, snoRNA:Psi28S-3342, CG3038, pygo, CG6154, Rpt2, gro, Uch, Rad1, levy, CG8312, SerRS-m, CG11367, CG17493, Skp2, CG18528, ND-B17.2, Zwilch, Cth, Spn42Db,
CR40190, CG9915, CG17746, Orct, Cp110, Arf4, CG30099, fig, Ibf1, CG1529, pyx, CG13123, CG31915, CG45092, Cyp12e1, lncRNA:CR44294, Grx3, CG12730, waw, CG12828, Lcp9, asRNA:CR45928, kek5, HP5, ergic53,
Sms, lncRNA:CR45531, UK114, sn, Sin3A, l(2)SH0834, Vti1a, Coop, CG11180, Acn, vn, Mgtor, PMCA, CG3815, Arf6, snoRNA:Psi18S-1377b, mt:CoIII, CG11109, lncRNA:CR44867, CG10343, Gnptab, Ars2, Chsy, CG3625, CG33230,
CR43240, lncRNA:CR44149, TTLL4B, CG1172, CG3651, CG42526, Tim23, CG7974, CG2747, Galphai, CG31388, Wdr37, Saf-B, sra, Polr2I, Sec8, FBgn0037636, CG16713, Slip1, Pgant4, mRpL33, Ndc80, tRNA:Thr-CGT-1-1, Swt1, lncRNA:CR43287,
Sox21b, Rad51D, CG8927, CG12075, Nup205, slv, CG31650, Ist1, RpL19, CG4318, CG11927, tRNA:Leu-CAG-1-8, NaCP60E, CG8668, CG7458, CG6178, PIG-B, CG11980, CG9727, CG34315, CG6550, morgue, lncRNA:CR45446, tRNA:Cys-GCA-1-1, larp,
IntS14, CASK, Vps52, ste24a, Pur-alpha, lncRNA:CR45717, SCaMC, CG8112, CG42374, CycB3, cpo, snoRNA:Dek-a, Gas41, CG14971, CG8939, CG15740, betaGlu, lncRNA:CR45559, CG3091, CG2065, bnl, FBgn0266526, Rab10, CG17597, Asator,
Vrp1, lncRNA:CR45400, CG5543, tRNA:Ala-AGC-2-8, Pif1A, CG11906, Elp1, mew, upSET, CG3760, CG14410, CG15747, beat-Ia, Met, CG33523, CG4440, path, tRNA:Ser-TGA-1-1, Fer2LCH, CG2004, Tango14, Chc, Prosbeta7, Prosalpha7, CG11360,
Dci, Abcd1, eIF3m, Rrp1, lncRNA:CR45233, Rlb1, CG3149, Syx7, Nedd4, CG43103, mt:tRNA:Glu-TTC, Mlh1, FBgn0083984, cal1, CG5913, CG9166, CG8323, rtv, CG15820, Ir60e, lncRNA:CR45755, Rpp14b, lncRNA:CR44417, CG42806, CG12520,
CG8306, trr, pad, CtsL1, Trx2, CG31249, pzg, jagn, CG33460, temp, scramb1, CG5021, CG9328, CG17508, asRNA:CR43243, Fit1, CG3634, CG10077, Trmt6, slp1, Sry-delta, cmb, eIF3i, Cont, Tom20,
glob1, bc10, Spn, Cep135, CG5916, mir-2501, CG11537, DCTN2-p50, tRNA:Ser-GCT-1-1, Snoo, tRNA:Ala-AGC-2-6, CG33111, Sgf29, MAN1, CG3808, CG4455, CG15208, snoRNA:U3:9B, CG6329, plx, tgo, Bicra, jing, CG17807, CG7963,
CG33775, fl(2)d, Esyt2, CIA30, CstF64, lncRNA:CR45221, Camp, Noa36, CG1632, Rpt3, Reg-5, Nmnat, Pcmt, nonC, ptc, CG8661, z, lectin-24Db, botv, sog, veil, HDAC3, CG9988, Uvrag, tRNA:Leu-CAG-1-3,
sun, l(2)34Fd, LBR, Ip6k, sno, lost, CG31710, wdn, CG42711, CG7492, asRNA:CR43466, snoRNA:Me28S-G3253, Veneno, CG10638, lncRNA:CR44621, mGluR, SmD1, CG1965, SNRPG, p, Arc42, CG46321, CG7747, SREBP, Cdc37,
RagA-B, Claspin, CG33298, Dph3, CG14252, CG9667, CG32856, Vps8, Ptp69D, Faf2, CG1236, Zw, mir-1008, CG9855, CG9743, Eato, Vha16-5, tey, Ubc10, Nnp-1, Spase12, pasi1, ncm, CG4476, CG9662,
CG6569, CG13551, tefu, Scamp, CG33177, ebd1, CG46339, Nepl21, CG9849, Liprin-alpha, Msh6, UQCR-14, rdx, CG6324, CPT2, CG9628, TyrRS, CG3008, RyR, lncRNA:CR44440, ken, CG5758, udt, CG13901, nclb,
CG6726, Bx42, Sf3b2, CG4887, lectin-28C, CG6770, ATP6AP2, inv, lncRNA:CR44994, unc-119, chinmo, CG30380, tral, gammaSnap1, Sgsh, Ipp, vvl, CG34396, lncRNA:CR46036, lva, CG30503, Blm, CG8501, Fur1, lncRNA:CR44825,
mRpL11, CG32202, CG14777, Dgp-1, Upf2, CG18659, CG14969, RpL4, CG9643, Tgt, LTV1, Pask, cib, yata, CCT1, tRNA:Ile-AAT-1-9, BCAS2, CCT2, CanB2, Cyp9f3, corn, Vang, CG43345, spirit, Bem46,
Ugt50B3, Usp2, Nop60B, lncRNA:CR44715, CG5645, enok, kay, spas, bsk, CG11309, Fit2, PGAP2, CG31122, lncRNA:CR45404, l(2)k01209, san, CG11583, Eip63E, CG3732, CG10962, slx1, CG1371, dpr18, CysRS, CG33116,
rb, ems, tRNA:Gly-GCC-1-12, pix, CG32982, CG2129, CG34132, Ptp4E, gwl, lncRNA:CR45166, MED10, mt:tRNA:Ser-TGA, lncRNA:CR43431, Aps, Ada3, Fibp, Cbl, HisT, Hil, Prx3, Klp31E, CG7218, asRNA:CR44982, Fancl, CG11123,
Mkp3, tRNA:Asn-GTT-1-2, Cyp6a23, tRNA:Val-AAC-2-2, Stlk, lap, CG18747, CG42362, lncRNA:CR32218, sle, CR31032, ph-p, pes, Dus3, snoRNA:Me28S-C3227a, Trm7-34, Ppcdc, UbcE2H, Tbcd, CG4267, Su(var)205, asRNA:CR44367, snoRNA:Me28S-C3351, CG3635, Psf2,
Rab6, pav, MESK2, Delta, CG7639, OstDelta, lncRNA:CR45425, EMC2A, Charon, CG14664, mRpS34, CG17343, CG42371, MFS16, sncRNA:838, CG32032, Srp14, Panx, cora, Pdk, fng, Ubr1, lncRNA:CR43626, Der-1, Cox11,
tRNA:Ser-CGA-1-4, trbl, RhoBTB, fok, Glyp, Timp, CG8673, ValRS-m, APP-BP1, Tcs4, FBgn0001974, mip120, ND-B14.7, Cyt-b5-r, beta3GalTII, CR45033, Max, CG12129, Gcn5, Lmpt, mRpS17, CG4679, RpS19b, CG11902, EMRE,
mub, NANS, CG6834, Pms2, Sytalpha, spn-E, Archease, Idgf4, Dolk, GstE13, 128up, Mnat9, B52, Hr78, CG12617, CG13386, Fatp3, HP4, Bap60, Fs(2)Ket, Las, vig2, e(y)3, CG9626, CG10137,
RpL18, alphaTub84B, M6, Vps28, fal, rhi, CG5726, NC2alpha, Cpsf100, upd2, CG15517, CG42365, Try29F, tRNA:Asp-GTC-1-6, CG7227, Optix, tRNA:Gly-GCC-1-13, CG14693, Ube3a, Rpp20, snoRNA:Psi28S-1060, snoRNA:Psi18S-110, asRNA:CR45009, Atg13, CG5516,
Ostgamma, Arpc2, ome, defl, gem, Ero1L, pho, Gel, mir-2a-2, CG34199, Abl, l(2)k10201, bdwf, Nepl3, Dh44-R2, LanB2, brk, Girdin, CG15484, GrlHz, CG6310, CG8149, Cfp1, ATP8A, Hecw,
MFS17, Cyp6d4, CG11882, CG7054, Cyp6v1, car, ringer, CG7272, fidipidine, Lsm12a, RpL10, Set2, CG14200, CG3376, msl-2, ex, tRNA:His-GTG-1-3, ORMDL, Pym, Tdrd3, D19A, Rtel1, sncRNA:CR43701, ctrip, CG6693,
CG1103, atos, CG7518, CG42709, FBgn0265988, l(2)k09848, Men, Brd8, CG34140, Mmp1, Hsl, Lpt, enc, pont, Cys, sktl, Pfrx, Brr2, CG10584, Vha13, Gdap1, sax, lncRNA:CR45054, lncRNA:CR43238, CG1578,
Frl, sofe, lms, lig, PIG-A, Eip75B, NitFhit, CG10737, mino, Arp3, Ppn, RpS15, Naxe, MED31, Acadvl, CG33465, CG1998, Taf7, Coa7, Strn-Mlck, Creld, CG7720, lncRNA:CR44463, CG45088, CG9147,
GstT2, lncRNA:CR44331, lncRNA:CR43704, asRNA:CR44987, Idgf2, CG1582, ThrRS, srw, Hex-A, Mppe, blow, mt:ND5, betaTub97EF, Jra, asRNA:CR45305, bowl, tRNA:Val-CAC-2-2, Polr2M, MCPH1, Rop, alpha-Est7, asRNA:CR43257, Rpt4, Dg, Alg7,
Mcm6, CG16743, CG15107, CG42588, mir-954, yellow-g, btn, CG9586, GstE8, GatA, CG15561, CG15082, borr, asRNA:CR45999, Top3alpha, Poxm, Apl, Ak6, Pdxk, Mnr, Sumo, sncRNA:157, yki, sals, lncRNA:CR43837,
Aduk, Pde11, maf-S, CG34423, asRNA:CR44114, tum, CG10376, Rab30, SdhB, CG11357, mei-38, CG7800, CG6094, sfl, kermit, eEF1gamma, CG15404, l(3)07882, CG13124, CG8490, Atg18b, put, CG2712, Trf4-1, tRNA:Gln-CTG-2-4,
snoRNA:Me18S-A425, Tsr1, angel, Ssrp, CG4942, GstO2, snoRNA:291, asRNA:CR43824, Mdh1, IscU, mtsh, RpS15Ab, Spindly, bgm, CG14907, CG42268, BORCS5, Dph4, lncRNA:CR44904, tRNA:Met-CAT-1-1, pch2, Elp3, GLaz, lncRNA:CR45643, Tudor-SN,
CG5535, Phf5a, Hr39, CG14882, tRNA:Pro-AGG-1-1, CG9641, drl, lncRNA:CR44274, prage, Mrm2, CG11883, alpha-Man-IIa, CG11590, Fen1, CG43348, Bulli, Imp, wit, porin, Prosbeta4, Akr1B, Rif1, Galphaq
